# abnormality of the aorta

Organism: Homo sapiens
Source: Harmonizome dataset HPO Gene-Disease Associations
Set type: phenotype
Association: gene-phenotype associations by mapping disease genes to disease phenotypes
Measurement: association by data aggregation

An abnormality of the aorta. (Human Phenotype Ontology, HP_0001679)

Genes (144):
- CCDC22 (CCC complex scaffolding subunit CCDC22)
- STRA6 (signaling receptor and transporter of retinol STRA6)
- DSE (dermatan sulfate epimerase)
- BUB1B (BUB1 mitotic checkpoint serine/threonine kinase B)
- MT-ND5 (mitochondrially encoded NADH dehydrogenase 5)
- COL1A1 (collagen type I alpha 1 chain)
- TBX20 (T-box transcription factor 20)
- HCCS (holocytochrome c synthase)
- FANCA (FA complementation group A)
- FANCI (FA complementation group I)
- FLNA (filamin A)
- MYLK (myosin light chain kinase)
- COL3A1 (collagen type III alpha 1 chain)
- BAZ1B (bromodomain adjacent to zinc finger domain 1B)
- C12orf57 (chromosome 12 open reading frame 57)
- TBX5 (T-box transcription factor 5)
- GTF2I (general transcription factor IIi)
- HIRA (histone cell cycle regulator)
- GBA1 (glucosylceramidase beta 1)
- EFEMP2 (EGF-like fibulin extracellular matrix protein 2)
- BRIP1 (BRCA1 interacting DNA helicase 1)
- MLX (MAX dimerization protein MLX)
- PTEN (phosphatase and tensin homolog)
- GATA4 (GATA binding protein 4)
- DIS3L2 (DIS3 like 3'-5' exoribonuclease 2)
- MT-CO1 (mitochondrially encoded cytochrome c oxidase I)
- GP1BB (glycoprotein Ib platelet subunit beta)
- COL5A1 (collagen type V alpha 1 chain)
- MED12 (mediator complex subunit 12)
- RAD51C (RAD51 paralog C)
- SLC2A10 (solute carrier family 2 member 10)
- PRDM16 (PR/SET domain 16)
- TBX1 (T-box transcription factor 1)
- MT-TW (mitochondrially encoded tRNA tryptophan)
- TALDO1 (transaldolase 1)
- CHD7 (chromodomain helicase DNA binding protein 7)
- COL5A2 (collagen type V alpha 2 chain)
- TGFBR2 (transforming growth factor beta receptor 2)
- BRCA2 (BRCA2 DNA repair associated)
- MT-TS1 (mitochondrially encoded tRNA serine 1 (UCN))
- JAG1 (jagged canonical Notch ligand 1)
- FANCM (FA complementation group M)
- FBN1 (fibrillin 1)
- FBN2 (fibrillin 2)
- PTPN11 (protein tyrosine phosphatase non-receptor type 11)
- CHRNG (cholinergic receptor nicotinic gamma subunit)
- MT-TF (mitochondrially encoded tRNA phenylalanine)
- BCR (BCR activator of RhoGEF and GTPase)
- FANCE (FA complementation group E)
- GABRD (gamma-aminobutyric acid type A receptor subunit delta)
- ELN (elastin)
- UFD1 (ubiquitin recognition factor in ER associated degradation 1)
- ROR2 (ROR family WNT receptor 2)
- FOXF1 (forkhead box F1)
- LMNA (lamin A/C)
- MT-ND1 (mitochondrially encoded NADH dehydrogenase 1)
- FANCC (FA complementation group C)
- AMER1 (APC membrane recruitment protein 1)
- ZMPSTE24 (zinc metallopeptidase STE24)
- RNU4ATAC (RNA, U4atac small nuclear)
- PALB2 (partner and localizer of BRCA2)
- MT-CO2 (mitochondrially encoded cytochrome c oxidase II)
- KANSL1 (KAT8 regulatory NSL complex subunit 1)
- SKI (SKI proto-oncogene)
- BUB1 (BUB1 mitotic checkpoint serine/threonine kinase)
- PRKG1 (protein kinase cGMP-dependent 1)
- MAPK1 (mitogen-activated protein kinase 1)
- PRPS1 (phosphoribosyl pyrophosphate synthetase 1)
- ARVCF (ARVCF delta catenin family member)
- PLOD1 (procollagen-lysine,2-oxoglutarate 5-dioxygenase 1)
- MT-TL1 (mitochondrially encoded tRNA leucine 1 (UUA/G))
- ACTA2 (actin alpha 2, smooth muscle)
- EHMT1 (euchromatic histone lysine methyltransferase 1)
- HLA-B (major histocompatibility complex, class I, B)
- ERCC4 (ERCC excision repair 4, endonuclease catalytic subunit)
- LHX1 (LIM homeobox 1)
- FGFR2 (fibroblast growth factor receptor 2)
- MKS1 (MKS transition zone complex subunit 1)
- HRAS (HRas proto-oncogene, GTPase)
- SMAD6 (SMAD family member 6)
- RPS19 (ribosomal protein S19)
- FANCG (FA complementation group G)
- ADK (adenosine kinase)
- PIK3R2 (phosphoinositide-3-kinase regulatory subunit 2)
- FANCF (FA complementation group F)
- WASHC5 (WASH complex subunit 5)
- CREBBP (CREB binding lysine acetyltransferase)
- HDAC4 (histone deacetylase 4)
- KRAS (KRas proto-oncogene, GTPase)
- RBM8A (RNA binding motif protein 8A)
- FMR1 (fragile X messenger ribonucleoprotein 1)
- SMAD4 (SMAD family member 4)
- SEMA3E (semaphorin 3E)
- CRELD1 (CRELD disulfide isomerase 1)
- NOD2 (nucleotide binding oligomerization domain containing 2)
- SMAD3 (SMAD family member 3)
- NKX2-5 (NK2 homeobox 5)
- GTF2IRD1 (GTF2I repeat domain containing 1)
- KDM6A (lysine demethylase 6A)
- GLI3 (GLI family zinc finger 3)
- COMT (catechol-O-methyltransferase)
- FBLN5 (fibulin 5)
- FANCL (FA complementation group L)
- PTPN22 (protein tyrosine phosphatase non-receptor type 22)
- MT-CO3 (mitochondrially encoded cytochrome c oxidase III)
- GATA6 (GATA binding protein 6)
- RFC2 (replication factor C subunit 2)
- WT1 (WT1 transcription factor)
- TGFB2 (transforming growth factor beta 2)
- CEP57 (centrosomal protein 57)
- MT-TQ (mitochondrially encoded tRNA glutamine)
- MYH7 (myosin heavy chain 7)
- FANCB (FA complementation group B)
- MT-TS2 (mitochondrially encoded tRNA serine 2 (AGU/C))
- TNXB (tenascin XB)
- FLNB (filamin B)
- MT-ND6 (mitochondrially encoded NADH dehydrogenase 6)
- MT-TH (mitochondrially encoded tRNA histidine)
- FANCD2 (FA complementation group D2)
- HNF1B (HNF1 homeobox B)
- MT-ND4 (mitochondrially encoded NADH dehydrogenase 4)
- UBE3B (ubiquitin protein ligase E3B)
- BUB3 (BUB3 mitotic checkpoint protein)
- B3GAT3 (beta-1,3-glucuronyltransferase 3)
- GJA1 (gap junction protein alpha 1)
- TBL2 (transducin beta like 2)
- SRCAP (Snf2 related CREBBP activator protein)
- LIMK1 (LIM domain kinase 1)
- ABCD4 (ATP binding cassette subfamily D member 4)
- ACVR2B (activin A receptor type 2B)
- LEMD3 (LEM domain containing 3)
- TGFBR1 (transforming growth factor beta receptor 1)
- CLIP2 (CAP-Gly domain containing linker protein 2)
- TAB2 (TGF-beta activated kinase 1 (MAP3K7) binding protein 2)
- NR2F2 (nuclear receptor subfamily 2 group F member 2)
- HGD (homogentisate 1,2-dioxygenase)
- DHCR7 (7-dehydrocholesterol reductase)
- CHST14 (carbohydrate sulfotransferase 14)
- CRKL (CRK like proto-oncogene, adaptor protein)
- KMT2D (lysine methyltransferase 2D)
- KCNAB2 (potassium voltage-gated channel subfamily A regulatory beta subunit 2)
- SLX4 (SLX4 structure-specific endonuclease subunit)
- IL12B (interleukin 12B)
- MYH11 (myosin heavy chain 11)

Link: http://compbio.charite.de/hpoweb/showterm?id=HP:0001679
